# TLR4

Organism: Homo sapiens
Source: Harmonizome dataset Pathway Commons Protein-Protein Interactions
Set type: interacting protein
Association: protein-protein associations from low-throughput or high-throughput protein-protein interaction data
Measurement: association by data aggregation

toll-like receptor 4. The protein encoded by this gene is a member of the Toll-like receptor (TLR) family which plays a fundamental role in pathogen recognition and activation of innate immunity. TLRs are highly conserved from Drosophila to humans and share structural and functional similarities. They recognize pathogen-associated molecular patterns that are expressed on infectious agents, and mediate the production of cytokines necessary for the development of effective immunity. The various TLRs exhibit different patterns of expression. This receptor has been implicated in signal transduction events induced by lipopolysaccharide (LPS) found in most gram-negative bacteria. Mutations in this gene have been associated with differences in LPS responsiveness. Multiple transcript variants encoding different isoforms have been found for this gene. [provided by RefSeq, Jan 2012] (NCBI Entrez Gene Database, 7099)

Genes (87):
PRKD1 RIPK2 DNM3 RNF216 RHOB CASP8 UBE2D3 STK11IP JAK1 SNRNP200 IRF3 HSP90B1 LY86 SERTAD1 STAT3 CD14 CNPY4 F2RL1 TRAF6 UBE2N PPP4C RHOA BIRC2 RPTOR PTPN11
SRC TOLLIP TICAM2 EGFR IRAK3 CHUK IKBKB UBR1 PRKCZ MAPK8IP3 SOCS1 IRAK2 NOX4 BIRC3 TBK1 IRAK1 UBE2D2 UBB DNM1 PLCG2 TNFSF9 IRAK4 CD180 HGS TAB2
HSPA4 RHOC ARAF LY96 LTN1 SARM1 CCDC47 UBE2V1 RPS27A SYK UBE2D1 DNM2 MYD88 PDS5A TRIM69 RIPK3 UBC STUB1 TLR1 TIRAP BCL10 IRF7 UBR2 IKBKG UBA52
HSPA8 SIGIRR MAP3K7 HMGB1 SAMHD1 TLR5 TICAM1 DEFB4A SMAD3 NF1 TRAF3 BTK

Link: http://www.ncbi.nlm.nih.gov/gene/7099
